Set: P04020
Species: Homo sapiens
Database: Harmonizome dataset Virus MINT Protein-Viral Protein Interactions
Description: viral protein derived from Human papillomavirus type 11 (Virus MINT)
Set type: viral protein
Association: protein-viral protein associations from curated protein interaction studies
Measurement: association by literature curation

Genes (9):
- E2F1 (E2F transcription factor 1)
- EP300 (EP300 lysine acetyltransferase)
- IRF1 (interferon regulatory factor 1)
- MYC (MYC proto-oncogene, bHLH transcription factor)
- PKM (pyruvate kinase M1/2)
- PPP2CA (protein phosphatase 2 catalytic subunit alpha)
- PPP2R1A (protein phosphatase 2 scaffold subunit Aalpha)
- RB1 (RB transcriptional corepressor 1)
- UBR4 (ubiquitin protein ligase E3 component n-recognin 4)
